increased myelin sheath thickness
Mus musculus, Mouse Genome Informatics, Mammalian Phenotype annotations of single-gene genotypes

increase in the depth of the insulating envelope that surrounds nerve fibers or axons

Identifier: MP:0011730
Parent terms: is a abnormal myelin sheath morphology

Genes whose perturbation gives this phenotype (6):
- Cfap276 (cilia and flagella associated protein 276): Cfap276<em1Fuxi>/Cfap276<em1Fuxi> PMID:31199454; Cfap276<em1Fuxi>/Cfap276<+> PMID:31199454; Cfap276<em2.1Fuxi>/Cfap276<+> PMID:32592472; 1 more
- Dnm2 (dynamin 2): Dnm2<tm2.1Ics>/Dnm2<+> PMID:32129442
- Kel (Kell metallo-endopeptidase): Kel<tm1Slee>/Kel<tm1Slee> PMID:19544475
- Mme (membrane metallo endopeptidase): Mme<tm1Cge>/Mme<tm1Cge> PMID:27588448
- Pycr2 (pyrroline-5-carboxylate reductase family, member 2): Pycr2<m1J>/Pycr2<m1J> PMID:33734376
- Xk (X-linked Kx blood group antigen, Kell and VPS13A binding protein): Xk<tm1Ariv>/Xk<tm1Ariv> PMID:24405768
